Relations of Homo sapiens MDFIC in MSigDB transcription factor motif sets, through Pathway Commons

MDFIC has its expression controlled by ATP12A; CUX1; HSF1; SP1.